endodeoxyribonuclease complex
Bos taurus, Gene Ontology annotations

A protein complex which is capable of endodeoxyribonuclease activity.

Identifier: GO:1905347
Parent terms: is a endonuclease complex
Child terms with annotated genes: Holliday junction resolvase complex (4)
Aspect: cellular component
Evidence codes: IBA biological aspect of ancestor; IEA electronic annotation

Genes annotated directly (4):
- MUS81 (MUS81 structure-specific endonuclease subunit): part of, IEA
- EME2 (essential meiotic structure-specific endonuclease subunit 2): part of, IEA
- EME1 (essential meiotic structure-specific endonuclease 1): part of, IEA
- RAG1 (recombination activating 1): part of, IBA

Further genes annotated to more specific terms (1):
SLX4
